# neural crest cell development

Organism: Gallus gallus
Source: Gene Ontology annotations
Aspect: biological process
Evidence codes: IBA biological aspect of ancestor; IEA electronic annotation; ISS sequence or structural similarity

The process aimed at the progression of a neural crest cell over time, from initial commitment of the cell to its specific fate, to the fully functional differentiated cell.

Genes annotated directly (2):
- SOX8 (SRY-box 8): involved in, IBA
- TAPT1 (transmembrane anterior posterior transformation 1): involved in, ISS

Genes annotated directly: involved in, IEA (5):
- CDH2 (cadherin 2)
- KBTBD8 (kelch repeat and BTB domain containing 8)
- NOLC1 (nucleolar and coiled-body phosphoprotein 1)
- PDCD6 (programmed cell death 6)
- PEF1 (penta-EF-hand domain containing 1)

Further genes annotated to more specific terms (21):
CDC42, RADIL, NRP1, SOX9, ATVR1, ANXA6, HAND2, PHACTR4, PHOX2B, GFAP, FN1, JAG1, CTNNA2, SOX10, SEMA3A, NRP2, NELL2, SEMA3F, ERBB4, SEMA3C, SEMA3D

Identifier: GO:0014032
Parent terms: is a stem cell development; part of neural crest cell differentiation
Child terms with annotated genes: neural crest cell migration (20); cardiac neural crest cell development involved in heart development (3)
